Organism: Homo sapiens
Source: Human Reference Atlas ASCT+B tables
Organ: allen brain
References: Siletti, Kimberly et al. 2022. "Transcriptomic diversity of cell types across the adult human brain." bioRxiv. https://doi.org/10.1101/2022.10.12.511898; https://doi.org/10.1101/2022.10.12.511898

Gene markers (3):
- LHX9 (LIM homeobox 9)
- RP4-678D15.1
- TFAP2B (transcription factor AP-2 beta)

Cell type: Splat_369, allen brain
Located in: midbrain (mesencephalon)
